# PD225880

Organism: Homo sapiens
Source: Probes & Drugs

Targets (4):
- LMNA (lamin A/C): biochemical pActivity 7.15
- POLB (DNA polymerase beta): biochemical pActivity 4.1
- TGR: biochemical pActivity 5.35
- TP53 (tumor protein p53): biochemical pActivity 4.75
